synaptic vesicle membrane
Drosophila melanogaster, Gene Ontology annotations

The lipid bilayer surrounding a synaptic vesicle.

Identifier: GO:0030672
Parent terms: is a exocytic vesicle membrane; part of synaptic vesicle
Child terms with annotated genes: extrinsic component of synaptic vesicle membrane (1)
Aspect: cellular component
Evidence codes: IBA biological aspect of ancestor; IC inferred by curator; IDA direct assay; IEA electronic annotation; IMP mutant phenotype; ISS sequence or structural similarity; NAS non-traceable author statement; TAS traceable author statement

Genes annotated directly (12):
- cpx (complexin): located in, IMP PMID:30782781
- Dop1R2 (Dopamine 1-like receptor 2): located in, IC PMID:8663989
- fwe (flower): located in, IDA PMID:19737521; IEA
- MFS9 (Major Facilitator Superfamily Transporter 9): is active in, IDA PMID:38127757 | located in, IEA
- nSyb (neuronal Synaptobrevin): is active in, IDA PMID:22270918 | located in, IEA
- Rph (Rabphilin): located in, ISS
- Syt1 (Synaptotagmin 1): is active in, IBA | located in, NAS PMID:7971978; IEA
- unc-13 (unc-13): is active in, IBA | located in, ISS
- VGAT (Vesicular GABA Transporter): is active in, IBA | located in, IDA PMID:20435823
- VGlut (Vesicular glutamate transporter): is active in, TAS PMID:27641622; IBA | located in, IDA PMID:15548661
- Vmat (Vesicular monoamine transporter): is active in, TAS PMID:20472063; IBA | located in, IDA PMID:20053989
- wls (wntless): located in, IDA PMID:19837038

Genes annotated directly: located in, IEA (5):
Syx1A, Lamp1, Syb, sky, Syngr

Genes annotated directly: is active in, IBA (7):
- Syn (Synapsin)
- BORCS5 (BLOC-1 related complex subunit 5)
- Mctp (Multiple C2 domain and transmembrane region protein)
- Sytalpha (Synaptotagmin alpha)
- Clc (Clathrin light chain)
- Syx6 (Syntaxin 6)
- prt (portabella)

Further genes annotated to more specific terms (1):
Hdc
